Hirschsprung Disease Ganglioneuroblastoma
Homo sapiens, Rat Genome Database disease ontology annotations

Identifier: DOID:9001466
Synonyms: Neuroblastoma with Hirschsprung disease
Parent terms: is a Hirschsprung's disease; is a ganglioneuroblastoma
Evidence codes: IAGP association of genotype and phenotype

Genes annotated directly (1):
- PHOX2B (paired like homeobox 2B): IAGP from ClinVar; IAGP from ClinVar PMID:15338462
